# heparin proteoglycan metabolic process

Organism: Homo sapiens
Source: Gene Ontology annotations
Aspect: biological process
Evidence codes: IBA biological aspect of ancestor; IEA electronic annotation

The chemical reactions and pathways involving heparin proteoglycans, which consist of a core protein linked to a heparin glycosaminoglycan. The heparin chain is composed of the repeating disaccharide unit beta-(1,4)-N-acetyl-D-glucosamine-alpha-(1,4)-hexuronic acid, the former being either sulfated or deacetylated on its amino group as well as sulfated on one of its hydroxyl groups, and the latter being e a mixture of sulfated and nonsulfated D-glucuronic and L-iduronic acids. Heparin is similar to heparan sulfate but it contains more N-sulfate and O-sulfate groups. Heparin proteoglycans are stored selectively in the secretory granules of mammalian mast cells.

Genes annotated directly (2):
- HPSE (heparanase): involved in, IEA
- NAGLU (N-acetyl-alpha-glucosaminidase): involved in, IBA

Further genes annotated to more specific terms (13):
ANGPT1, B3GALT6, B4GALT7, CSGALNACT1, GLCE, IDUA, NDST1, NDST2, NDST3, NDST4, SLC10A7, XYLT1, XYLT2

Identifier: GO:0030202
Synonyms: heparin metabolism
Parent terms: is a proteoglycan metabolic process
Child terms with annotated genes: heparin proteoglycan biosynthetic process (12); heparin proteoglycan catabolic process (1)
